Gene list: MP_ABNORMAL_EOSINOPHIL_PHYSIOLOGY
Species: Mus musculus
Database: MSigDB 2026.2.Mm, Mammalian Phenotype Ontology
Description: any functional anomaly of the immature or mature forms of a granular leukocyte with a nucleus that usually has two lobes connected by one or more slender threads of chromatin, and cytoplasm containing coarse, round granules that are uniform in size and which can be stained by the dye eosin and is involved in clearance of parasitic infections and in allergic reactions
Exact source: MP:0002465

Members (31):
- C3ar1 (complement component 3a receptor 1)
- Ccl11 (C-C motif chemokine ligand 11)
- Ccr3 (C-C motif chemokine receptor 3)
- Ccr6 (C-C motif chemokine receptor 6)
- Chi3l1 (chitinase 3 like 1)
- Csf2rb (colony stimulating factor 2 receptor, beta, low-affinity (granulocyte-macrophage))
- Cst7 (cystatin F (leukocystatin))
- Cxcr2 (C-X-C motif chemokine receptor 2)
- Fcer2a (Fc receptor, IgE, low affinity II, alpha polypeptide)
- Fyn (Fyn proto-oncogene, Src family tyrosine kinase)
- Gnai2 (G protein subunit alpha i2)
- Hpse (heparanase)
- Icam2 (intercellular adhesion molecule 2)
- Il13 (interleukin 13)
- Il1rl1 (interleukin 1 receptor-like 1)
- Il21r (interleukin 21 receptor)
- Il4 (interleukin 4)
- Inpp5d (inositol polyphosphate-5-phosphatase D)
- Kdm6b (KDM1 lysine (K)-specific demethylase 6B)
- Ltb4r1 (leukotriene B4 receptor 1)
- Morrbid (myeloid RNA regulator of BCL2L11 induced cell death)
- Ms4a4a (membrane-spanning 4-domains, subfamily A, member 4A)
- Ptgdr2 (prostaglandin D2 receptor 2)
- Retnla (resistin like alpha)
- S100a4 (S100 calcium binding protein A4)
- Selp (selectin, platelet)
- Siglecf (sialic acid binding Ig-like lectin F)
- Spred1 (sprouty protein with EVH-1 domain 1, related sequence)
- Stat6 (signal transducer and activator of transcription 6)
- Tpsb2 (tryptase beta 2)
- Traf3ip2 (TRAF3 interacting protein 2)
